Phenotype: biogenic amine physiology variant
Species: Caenorhabditis elegans
Database: WormBase phenotype annotations
Description: Any variation in the levels and/or localization of biogenic amines compared to control animals.
Identifier: WBPhenotype:0001518
Parent terms: is a organism metabolism processing variant
Child terms with annotated genes: dopamine metabolism variant (9); octopamine metabolism variant (3)

Genes whose perturbation gives this phenotype (6):
- cat-1 (Major facilitator superfamily (MFS) profile domain-containing protein): (allele) WBPaper00000365
- cat-2 (Biopterin-dependent aromatic amino acid hydroxylase family profile domain-containing protein;Tyrosine 3-monooxygenase): (allele) WBPaper00000365
- cat-3: (allele) WBPaper00000365
- cat-4 (GTP cyclohydrolase 1): (allele) WBPaper00000365
- cat-5: (allele) WBPaper00000365
- scc-2 (Nipped-B-like protein scc-2): (allele) WBPaper00000365

Further genes annotated to more specific terms (7):
- che-3 (Cytoplasmic dynein 2 heavy chain 1)
- daf-10 (Intraflagellar transport protein 122 homolog)
- swip-10 (Metallo-beta-lactamase domain-containing protein 1)
- bas-1 (Aromatic-L-amino-acid decarboxylase)
- osm-3 (Osmotic avoidance abnormal protein 3)
- basl-1 (Aromatic-L-amino-acid decarboxylase)
- dat-1 (Sodium-dependent dopamine transporter)
